Organism: Mus musculus
Source: TFLink, small- and large-scale evidence (part 1 of 4)

Targets (13199):
1110004F10Rik, 1500011B03Rik, 1600014C23Rik, 1700001O22Rik, 1700010I14Rik, 1700012A03Rik, 1700020L13Rik, 1700020N01Rik, 1700028J19Rik, 1700056E22Rik, 1700064H15Rik, 1700069L16Rik, 1810010H24Rik, 1810024B03Rik, 1810062G17Rik, 2010109A12Rik, 2010315B03Rik, 2210016L21Rik, 2210418O10Rik, 2310009B15Rik, 2310022A10Rik, 2310033P09Rik, 2310034G01Rik, 2310057M21Rik, 2310079G19Rik,
2410002F23Rik, 2510039O18Rik, 2610021A01Rik, 2610028H24Rik, 2700049A03Rik, 2810021J22Rik, 3110001I22Rik, 3110070M22Rik, 3300002I08Rik, 4833439L19Rik, 4921504E06Rik, 4930404H24Rik, 4930408O17Rik, 4930442H23Rik, 4930455H04Rik, 4930480E11Rik, 4930503B20Rik, 4930503L19Rik, 4930513O06Rik, 4930519G04Rik, 4930519P11Rik, 4930522L14Rik, 4930523C07Rik, 4930524J08Rik, 4930535I16Rik,
4930550C14Rik, 4930555F03Rik, 4930558K02Rik, 4930579F01Rik, 4931422A03Rik, 4931429L15Rik, 4932414N04Rik, 4933406P04Rik, 4933407L21Rik, 4933415A04Rik, 4933424G06Rik, 4933427D14Rik, 4933430I17Rik, 5330417H12Rik, 5530401A14Rik, 5730522E02Rik, 6330409D20Rik, 6430548M08Rik, 6430550D23Rik, 6820408C15Rik, 9130213A22Rik, 9130230L23Rik, 9430015G10Rik, 9430097D07Rik, 9530068E07Rik,
A1cf, A230072I06Rik, A2m, A330017A19Rik, A430033K04Rik, A4galt, A530016L24Rik, A530084C06Rik, A630001G21Rik, A630076J17Rik, A630095N17Rik, A730015C16Rik, A730061H03Rik, A730071L15Rik, A830005F24Rik, A930002H24Rik, A930003A15Rik, A930004D18Rik, A930033H14Rik, AA474408, AA986860, Aaas, Aacs, Aadac, Aadacl2fm2,
Aadat, Aagab, Aak1, Aamdc, Aamp, Aanat, Aar2, Aars1, Aars2, Aarsd1, Aasdh, Aasdhppt, Aass, Aatf, Aatk, AB124611, Abat, Abca1, Abca14, Abca16, Abca17, Abca2, Abca3, Abca4, Abca5,
Abca6, Abca7, Abca8a, Abca8b, Abca9, Abcb10, Abcb11, Abcb1a, Abcb1b, Abcb4, Abcb6, Abcb7, Abcb8, Abcb9, Abcc10, Abcc2, Abcc3, Abcc4, Abcc5, Abcc9, Abcd1, Abcd2, Abcd3, Abcd4, Abce1,
Abcf1, Abcf2, Abcf3, Abcg2, Abcg4, Abcg5, Abcg8, Abhd10, Abhd11, Abhd12, Abhd12b, Abhd13, Abhd14a, Abhd14b, Abhd15, Abhd17a, Abhd17b, Abhd17c, Abhd18, Abhd2, Abhd3, Abhd4, Abhd5, Abhd6, Abhd8,
Abi1, Abi2, Abi3, Abi3bp, Abitram, Abl1, Abl2, Ablim1, Ablim2, Ablim3, Abr, Abraxas1, Abt1, Abtb1, Abtb2, Abtb3, Acaa1a, Acaa1b, Acaa2, Acaca, Acacb, Acad10, Acad11, Acad12, Acad8,
Acad9, Acadl, Acadm, Acads, Acadsb, Acap2, Acap3, Acat1, Acat2, Acbd3, Acbd4, Acbd5, Acbd6, Accs, Acd, Ace, Ace2, Acer2, Acer3, Ache, Acin1, Acly, Acmsd, Acnat1, Acnat2,
Aco1, Aco2, Acot1, Acot11, Acot12, Acot13, Acot2, Acot4, Acot5, Acot7, Acot8, Acox1, Acox2, Acox3, Acp1, Acp2, Acp3, Acp4, Acp5, Acp6, Acrbp, Acsbg1, Acsf2, Acsf3, Acsl1,
Acsl4, Acsl6, Acsm1, Acsm3, Acsm5, Acss1, Acss2, Acss3, Acta2, Actb, Actbl2, Actg1, Actl6a, Actl6b, Actn1, Actn2, Actn3, Actn4, Actr10, Actr1a, Actr1b, Actr2, Actr3, Actr3b, Actr6,
Actr8, Actrt3, Acvr1, Acvr1b, Acvr2a, Acvr2b, Acvrl1, Acy1, Acy3, Acyp1, Acyp2, Ada, Adad1, Adam10, Adam11, Adam12, Adam15, Adam17, Adam19, Adam22, Adam23, Adam28, Adam29, Adam32, Adam33,
Adam5, Adam7, Adam8, Adam9, Adamts1, Adamts10, Adamts13, Adamts15, Adamts17, Adamts2, Adamts20, Adamts3, Adamts4, Adamts5, Adamts6, Adamts7, Adamts8, Adamts9, Adamtsl1, Adamtsl2, Adamtsl3, Adap2, Adar, Adarb1, Adat1,
Adat3, Adck1, Adck2, Adck5, Adcy1, Adcy10, Adcy3, Adcy4, Adcy5, Adcy7, Adcy8, Adcy9, Add1, Add3, Adgb, Adgra2, Adgra3, Adgrb1, Adgrb3, Adgrd1, Adgre1, Adgrg4, Adgrg6, Adgrg7, Adgrl1,
Adgrl2, Adgrl3, Adgrv1, Adh1, Adh4, Adh5, Adh6a, Adh6b, Adh7, Adhfe1, Adi1, Adig, Adipoq, Adipor1, Adipor2, Adk, Adm, Adnp, Adnp2, Ado, Adora1, Adora3, Adpgk, Adprh, Adprhl1,
Adprm, Adprs, Adra1a, Adra1b, Adra1d, Adra2b, Adrb1, Adrb2, Adrm1, Adsl, Adss2, Adtrp, Aebp1, Aebp2, Aen, Afap1, Afap1l2, Afdn, Aff1, Aff2, Aff4, Afg1l, Afg2a, Afg3l1, Afg3l2,
Afmid, Afp, Aftph, Aga, Agap1, Agap3, Agbl2, Agbl3, Agbl4, Agbl5, Agfg1, Agfg2, Aggf1, Agk, Agl, Agmo, Ago1, Ago2, Ago3, Agpat1, Agpat2, Agpat3, Agpat4, Agpat5, Agps,
Agrn, Agrp, Agt, Agtpbp1, Agtr1a, Agtrap, Agxt, Ahctf1, Ahcy, Ahcyl1, Ahcyl2, Ahdc1, Ahi1, Ahnak2, Ahrr, Ahsa1, Ahsa2, Ahsg, AI182371, AI854703, AI987944, Aicda, Aida, Aif1l, Aifm1,
Aifm2, Aig1, Aim2, Aimp1, Aimp2, Aip, Aire, Airim, Ajuba, Ak1, Ak2, Ak3, Ak4, Ak5, Ak6, Ak7, Ak8, Ak9, Akap1, Akap10, Akap11, Akap12, Akap13, Akap17b, Akap7,
Akap8, Akap9, Akip1, Akirin1, Akirin2, Akna, Aknad1, Akr1a1, Akr1b1, Akr1b10, Akr1b7, Akr1c12, Akr1c13, Akr1c14, Akr1c19, Akr1c20, Akr1d1, Akr1e1, Akr7a5, Akt1, Akt1s1, Akt2, Akt3, Aktip, Alad,
Alas1, Alb, Albfm1, Alcam, Aldh16a1, Aldh18a1, Aldh1a1, Aldh1a2, Aldh1a3, Aldh1b1, Aldh1l1, Aldh1l2, Aldh2, Aldh3a1, Aldh3a2, Aldh3b1, Aldh4a1, Aldh5a1, Aldh6a1, Aldh7a1, Aldh8a1, Aldh9a1, Aldoa, Aldob, Aldoc,
Alg1, Alg10, Alg11, Alg12, Alg13, Alg14, Alg2, Alg3, Alg5, Alg6, Alg8, Alg9, Alkal1, Alkbh1, Alkbh2, Alkbh3, Alkbh4, Alkbh5, Alkbh6, Alkbh7, Alkbh8, Alms1, Alox5ap, Aloxe3, Alpk1,
Alpk2, Alpk3, Alpl, Als2, Als2cl, Alx1, Alyref, Alyref2, Amacr, Ambp, Ambra1, Amd1, Amdhd1, Amdhd2, Amer1, Amer2, Amer3, Amfr, Amhr2, Amigo1, Amigo3, Ammecr1, Ammecr1l, Amotl1, Amotl2,
Ampd2, Ampd3, Amph, Amt, Amy1, Amz2, Anapc1, Anapc10, Anapc11, Anapc13, Anapc15, Anapc16, Anapc2, Anapc4, Anapc5, Anapc7, Ang, Angel1, Angel2, Angpt1, Angpt2, Angpt4, Angptl1, Angptl2, Angptl3,
Angptl4, Angptl6, Angptl8, Ank, Ank1, Ank2, Ank3, Ankef1, Ankfy1, Ankhd1, Ankib1, Ankle1, Ankle2, Ankmy1, Ankmy2, Ankra2, Ankrd10, Ankrd11, Ankrd12, Ankrd13a, Ankrd13b, Ankrd13c, Ankrd13d, Ankrd16, Ankrd17,
Ankrd2, Ankrd22, Ankrd23, Ankrd24, Ankrd26, Ankrd27, Ankrd28, Ankrd29, Ankrd34a, Ankrd34b, Ankrd35, Ankrd37, Ankrd39, Ankrd40, Ankrd42, Ankrd44, Ankrd46, Ankrd50, Ankrd52, Ankrd53, Ankrd54, Ankrd55, Ankrd6, Ankrd7, Ankrd9,
Anks1, Anks1b, Anks3, Anks4b, Anks6, Ankzf1, Anln, Ano10, Ano3, Ano4, Ano6, Ano8, Ano9, Anp32a, Anp32b, Anp32e, Anpep, Antkmt, Antxr1, Antxr2, Anxa10, Anxa2, Anxa3, Anxa4, Anxa5,
Anxa6, Anxa7, Anxa8, Anxa9, Aopep, Aox1, Ap1ar, Ap1b1, Ap1g1, Ap1g2, Ap1m1, Ap1m2, Ap1s1, Ap1s2, Ap2a1, Ap2a2, Ap2b1, Ap2m1, Ap2s1, Ap3b1, Ap3b2, Ap3d1, Ap3m1, Ap3m2, Ap3s1,
Ap3s2, Ap4e1, Ap4m1, Ap4s1, Ap5b1, Ap5m1, Ap5s1, Ap5z1, Apaf1, Apba1, Apba2, Apba3, Apbb1, Apbb1ip, Apbb2, Apbb3, Apc, Apcdd1, Apcs, Apeh, Apela, Apex1, Apex2, Aph1a, Aph1b,
Aph1c, Api5, Apip, Aplf, Aplnr, Aplp2, Apmap, Apoa1, Apoa2, Apoa5, Apob, Apobec1, Apobec2, Apobec3, Apobr, Apoc2, Apoc4, Apod, Apoe, Apoh, Apol10b, Apol7a, Apom, Apon, Apoo,
Apool, App, Appbp2, Appl1, Appl2, Aprt, Aptx, Aqp1, Aqp11, Aqp2, Aqp3, Aqp4, Aqp7, Aqp8, Aqp9, Aqr, Araf, Arap1, Arb2a, Arc, Arcn1, Arel1, Arf1, Arf2, Arf3,
Arf4, Arf5, Arf6, Arfgap1, Arfgap2, Arfgap3, Arfgef1, Arfgef2, Arfgef3, Arfip1, Arfip2, Arfrp1, Arg1, Arglu1, Arhgap1, Arhgap10, Arhgap11a, Arhgap12, Arhgap17, Arhgap18, Arhgap19, Arhgap20, Arhgap21, Arhgap22, Arhgap23,
Arhgap24, Arhgap25, Arhgap26, Arhgap27, Arhgap28, Arhgap29, Arhgap31, Arhgap32, Arhgap33, Arhgap35, Arhgap36, Arhgap39, Arhgap44, Arhgap45, Arhgap8, Arhgdia, Arhgdib, Arhgdig, Arhgef1, Arhgef10, Arhgef10l, Arhgef11, Arhgef12, Arhgef16, Arhgef17,
Arhgef18, Arhgef19, Arhgef2, Arhgef26, Arhgef3, Arhgef37, Arhgef38, Arhgef39, Arhgef40, Arhgef5, Arhgef6, Arhgef7, Arhgef9, Arid1a, Arid1b, Arid2, Arid3a, Arid3b, Arid3c, Arid4a, Arid4b, Arid5a, Arid5b, Arih1, Arih2,
Ark2c, Ark2n, Arl1, Arl13b, Arl14, Arl14ep, Arl15, Arl16, Arl2, Arl2bp, Arl3, Arl4a, Arl4c, Arl5a, Arl5b, Arl6, Arl6ip1, Arl6ip6, Arl8a, Arl8b, Armc1, Armc10, Armc2, Armc5, Armc6,
Armc7, Armc8, Armc9, Armcx1, Armcx4, Armcx5, Armh1, Armh3, Armh4, Arnt, Arpc1a, Arpc1b, Arpc2, Arpc3, Arpc4, Arpc5, Arpc5l, Arpp19, Arpp21, Arrb1, Arrb2, Arrdc1, Arrdc2, Arrdc3, Arrdc4,
Arsa, Arsb, Arsg, Arsk, Art1, Art3, Art4, Art5, Arv1, As3mt, Asap1, Asap2, Asb1, Asb13, Asb15, Asb3, Asb4, Asb6, Asb7, Asb8, Ascc1, Ascc2, Ascc3, Ascl1, Ascl4,
Ascl5, Asf1a, Asf1b, Asgr1, Asgr2, Ash1l, Ash2l, Asic1, Asic3, Asic4, Asic5, Asl, Asns, Asnsd1, Aspa, Aspg, Asph, Asphd1, Asphd2, Aspm, Aspscr1, Asrgl1, Aste1, Astn1, Asxl1,
Asxl2, Asxl3, Atad1, Atad2, Atad2b, Atad3a, Atad5, Ate1, Atf1, Atf2, Atf3, Atf4, Atf5, Atf6, Atf6b, Atf7, Atf7ip, Atf7ip2, Atg10, Atg101, Atg12, Atg13, Atg14, Atg16l1, Atg16l2,
Atg2b, Atg3, Atg4b, Atg4c, Atg4d, Atg5, Atg7, Atg9a, Atg9b, Atic, Atl1, Atl2, Atl3, Atm, Atmin, Atn1, Atoh8, Atosa, Atosb, Atox1, Atp10a, Atp10d, Atp11b, Atp11c, Atp13a1,
Atp13a2, Atp13a3, Atp13a4, Atp13a5, Atp1a1, Atp1a4, Atp1b1, Atp1b2, Atp1b3, Atp23, Atp2a2, Atp2b1, Atp2b2, Atp2b4, Atp2c1, Atp2c2, Atp4a, Atp5f1a, Atp5f1b, Atp5f1c, Atp5f1d, Atp5f1e, Atp5if1, Atp5mc1, Atp5mc2,
Atp5mc3, Atp5me, Atp5mf, Atp5mg, Atp5mj, Atp5mk, Atp5pb, Atp5pd, Atp5pf, Atp5po, Atp6ap1, Atp6ap2, Atp6v0a1, Atp6v0a2, Atp6v0a4, Atp6v0b, Atp6v0c, Atp6v0d1, Atp6v0e, Atp6v0e2, Atp6v1a, Atp6v1b1, Atp6v1b2, Atp6v1c1, Atp6v1c2,
Atp6v1d, Atp6v1e1, Atp6v1f, Atp6v1g1, Atp6v1g2, Atp6v1h, Atp7a, Atp7b, Atp8a1, Atp8b1, Atp8b2, Atp8b3, Atp8b5, Atp9a, Atp9b, Atpaf1, Atpaf2, Atpsckmt, Atr, Atraid, Atrip, Atrn, Atrnl1, Atrx, Atxn1,
Atxn10, Atxn1l, Atxn2, Atxn2l, Atxn3, Atxn7, Atxn7l1, Atxn7l2, Atxn7l3, Atxn7l3b, AU015836, AU040320, AU041133, Auh, Aunip, Aup1, Aurka, Aurkaip1, Aurkb, Auts2, Avil, Avl9, Avpi1, AW146154, AW551984,
AW554918, Axdnd1, Axin1, Axin2, Axl, AY074887, Azgp1, Azi2, Azin1, B130006D01Rik, B230104I21Rik, B230217C12Rik, B230307C23Rik, B2m, B3galnt2, B3galt1, B3galt5, B3galt6, B3gat3, B3gnt2, B3gnt5, B3gnt8, B3gnt9, B4galnt1, B4galnt2,
B4galnt4, B4galt1, B4galt2, B4galt3, B4galt4, B4galt5, B4galt6, B4galt7, B4gat1, B930094E09Rik, B9d1, B9d2, Baat, Babam1, Babam2, Bacc1, Bace1, Bace2, Bach1, Bach2, Bad, Bag1, Bag2, Bag3, Bag4,
Bag5, Bag6, Bahcc1, Bahd1, Baiap2, Baiap2l1, Baiap2l2, Baiap3, Bak1, Bambi, Banf1, Banf2, Banp, Bap1, Bard1, Barhl1, Batf, Batf2, Batf3, Bax, Baz1a, Baz1b, Baz2a, Baz2b, BB014433,
Bbc3, Bbip1, Bbof1, Bbox1, Bbs1, Bbs10, Bbs2, Bbs4, Bbs5, Bbs7, Bbs9, Bbx, BC016579, BC024978, BC025920, BC029722, BC034090, BC049762, BC106179, Bcam, Bcap29, Bcap31, Bcar1, Bcar3, Bcas1,
Bcas2, Bcas3, Bcat1, Bcat2, Bccip, Bcdin3d, Bche, Bckdha, Bckdhb, Bckdk, Bcl10, Bcl11a, Bcl11b, Bcl2, Bcl2l1, Bcl2l11, Bcl2l12, Bcl2l13, Bcl2l14, Bcl2l2, Bcl3, Bcl6, Bcl7a, Bcl7b, Bcl7c,
Bcl9, Bcl9l, Bclaf1, Bclaf3, Bco2, Bcor, Bcorl1, Bcr, Bcs1l, Bdh1, Bdh2, Bdkrb1, Bdkrb2, Bdnf, Bdp1, Becn1, Bend3, Bend5, Bend6, Best1, Bet1, Bet1l, Bfar, Bfsp1, Bfsp2,
Bglap3, Bgn, Bhlhb9, Bhlhe40, Bhlhe41, Bhmt, Bicc1, Bicd2, Bicdl1, Bik, Bin1, Bin2, Bin3, Birc2, Birc5, Birc6, Bivm, Blcap, Blm, Blmh, Blnk, Bloc1s1, Bloc1s2, Bloc1s3, Bloc1s4,
Bloc1s5, Bloc1s6, Bltp1, Bltp3a, Bltp3b, Blvra, Blvrb, Blzf1, Bmal1, Bmf, Bmi1, Bmp1, Bmp2k, Bmp4, Bmp6, Bmp7, Bmp8a, Bmpr1a, Bmpr1b, Bmpr2, Bms1, Bmyc, Bnc1, Bnc2, Bnip1,
Bnip2, Bnip3, Bnip3l, Boc, Bod1, Bod1l, Bok, Bola1, Bola2, Bola3, Boll, Bop1, Bora, Borcs5, Borcs6, Borcs7, Borcs8, Bpgm, Bphl, Bpifa2, Bpnt1, Bpnt2, Bptf, Braf, Brap,
Brat1, Brca1, Brca2, Brcc3, Brd1, Brd10, Brd3, Brd4, Brd7, Brd8, Brd8dc, Brd9, Brdt, Brf1, Brf2, Bri3, Bri3bp, Brinp2, Brip1, Brix1, Brk1, Brme1, Brms1, Brms1l, Brox,
Brpf1, Brpf3, Brsk2, Brwd1, Brwd3, Bscl2, Bsdc1, Bsg, Bsn, Bspry, Bst2, Btaf1, Btbd10, Btbd18, Btbd19, Btbd2, Btbd3, Btbd6, Btbd7, Btbd8, Btbd9, Btc, Btd, Btf3, Btf3l4,
Btg1, Btg2, Btg3, Btn1a1, Btn2a2, Btnl10, Btrc, Bub1, Bub1b, Bub3, Bud13, Bud23, Bud31, Bysl, Bzw1, Bzw2, C1d, C1galt1, C1galt1c1, C1qbp, C1ql2, C1qtnf12, C1qtnf3, C1qtnf5, C1qtnf6,
C1qtnf9, C1rb, C1rl, C2, C2cd2, C2cd2l, C2cd3, C2cd4a, C2cd4b, C2cd4c, C2cd5, C3, C4b, C4bp, C5ar1, C5ar2, C6, C730034F03Rik, C8a, C8b, C8g, C9, Ca10, Ca11, Ca12,
Ca13, Ca14, Ca2, Ca3, Ca5a, Ca7, Ca8, Ca9, Caap1, Cab39, Cab39l, Cabcoco1, Cabin1, Cables1, Cables2, Cabp1, Cabyr, Cacfd1, Cacna1a, Cacna1c, Cacna1e, Cacna1g, Cacna1i, Cacna1s, Cacna2d1,
Cacna2d2, Cacna2d3, Cacna2d4, Cacnb1, Cacnb2, Cacnb3, Cacng2, Cacng3, Cacng4, Cactin, Cacul1, Cacybp, Cad, Cadm1, Cadm2, Cadm4, Cadps2, Cage1, Calb1, Calcoco1, Calcrl, Cald1, Calhm2, Calhm5, Calm1,
Calm2, Calm3, Calml4, Caln1, Calr, Calr3, Camk1, Camk1d, Camk1g, Camk2a, Camk2b, Camk2d, Camk2g, Camk2n1, Camk2n2, Camk4, Camkk2, Camkmt, Camkv, Caml, Camp, Camsap1, Camsap2, Camta1, Cand1,
Cant1, Canx, Cap1, Cap2, Capn1, Capn10, Capn15, Capn2, Capn3, Capn5, Capn7, Capns1, Caprin1, Caprin2, Caps2, Capsl, Capza1, Capzb, Card10, Card11, Card19, Card6, Card9, Carf, Carinh,
Carm1, Carmil1, Carmil3, Carnmt1, Cars1, Cars2, Casc3, Casd1, Cask, Caskin2, Casp2, Casp3, Casp6, Casp7, Casp8, Casp8ap2, Casp9, Casq1, Cast, Castor1, Castor2, Casz1, Cat, Catsper2, Catsper4,
Catsperd, Catspere2, Catsperg1, Cav1, Cav2, Cavin1, Cavin2, Cbarp, Cbfa2t2, Cbfa2t3, Cbfb, Cbl, Cblb, Cblc, Cbll1, Cbln3, Cbr1, Cbr1b, Cbr3, Cbr4, Cbs, Cbx1, Cbx2, Cbx4, Cbx5,
Cbx6, Cbx7, Cbx8, Cby1, Cby3, Cc2d1a, Cc2d1b, Cc2d2a, Ccar1, Ccar2, Ccbe1, Ccdc102a, Ccdc106, Ccdc107, Ccdc110, Ccdc116, Ccdc117, Ccdc12, Ccdc120, Ccdc122, Ccdc124, Ccdc125, Ccdc126, Ccdc127, Ccdc13,
Ccdc134, Ccdc136, Ccdc137, Ccdc14, Ccdc141, Ccdc146, Ccdc149, Ccdc150, Ccdc157, Ccdc159, Ccdc160, Ccdc162, Ccdc163, Ccdc167, Ccdc169, Ccdc17, Ccdc170, Ccdc171, Ccdc174, Ccdc18, Ccdc180, Ccdc183, Ccdc185, Ccdc186, Ccdc191,
Ccdc192, Ccdc22, Ccdc24, Ccdc25, Ccdc28a, Ccdc28b, Ccdc30, Ccdc33, Ccdc34, Ccdc38, Ccdc39, Ccdc40, Ccdc42, Ccdc43, Ccdc47, Ccdc50, Ccdc51, Ccdc57, Ccdc59, Ccdc6, Ccdc60, Ccdc61, Ccdc62, Ccdc63, Ccdc66,
Ccdc68, Ccdc71, Ccdc71l, Ccdc73, Ccdc74a, Ccdc77, Ccdc78, Ccdc7a, Ccdc7b, Ccdc8, Ccdc80, Ccdc81, Ccdc83, Ccdc85b, Ccdc85c, Ccdc86, Ccdc87, Ccdc88a, Ccdc88b, Ccdc88c, Ccdc9, Ccdc90b, Ccdc92, Ccdc92b, Ccdc93,
Ccdc97, Ccdc9b, Ccer2, Ccin, Cck, Cckar, Ccl11, Ccl17, Ccl20, Ccl25, Ccl27a, Ccl3, Ccl4, Ccl5, Ccl7, Ccl9, Ccm2, Ccn1, Ccn2, Ccna2, Ccnb1, Ccnb2, Ccnc, Ccnd2, Ccnd3,
Ccndbp1, Ccne1, Ccne2, Ccnf, Ccng1, Ccng2, Ccnh, Ccni, Ccnj, Ccnk, Ccnl1, Ccnl2, Ccno, Ccnq, Ccnt1, Ccnt2, Ccny, Ccnyl1, Ccp110, Ccpg1, Ccr10, Ccr5, Ccr7, Ccrl2, Ccs,
Ccsap, Ccser1, Ccser2, Cct3, Cct4, Cct5, Cct6b, Cct7, Cct8, Ccz1, Cd109, Cd151, Cd160, Cd164, Cd164l2, Cd1d1, Cd1d2, Cd200, Cd22, Cd248, Cd274, Cd276, Cd2ap, Cd2bp2, Cd300c,
Cd302, Cd34, Cd36, Cd38, Cd3g, Cd40, Cd44, Cd46, Cd47, Cd5, Cd59a, Cd59b, Cd6, Cd63, Cd74, Cd81, Cd82, Cd84, Cd9, Cd99l2, Cda, Cdadc1, Cdan1, Cdc123, Cdc14a,
Cdc14b, Cdc16, Cdc20, Cdc23, Cdc25a, Cdc25b, Cdc25c, Cdc26, Cdc27, Cdc34, Cdc37, Cdc37l1, Cdc40, Cdc42, Cdc42bpa, Cdc42bpb, Cdc42bpg, Cdc42ep1, Cdc42ep2, Cdc42ep3, Cdc42ep4, Cdc42ep5, Cdc42se1, Cdc42se2, Cdc45,
Cdc50a, Cdc50b, Cdc5l, Cdc6, Cdc7, Cdc73, Cdca2, Cdca3, Cdca4, Cdca5, Cdca7, Cdca7l, Cdca8, Cdcp1, Cdcp2, Cdh1, Cdh10, Cdh16, Cdh18, Cdh2, Cdh22, Cdh23, Cdh24, Cdh26, Cdh3,
Cdh4, Cdh5, Cdh7, Cdhr1, Cdhr18, Cdhr2, Cdhr3, Cdin1, Cdip1, Cdipt, Cdiptos, Cdk1, Cdk10, Cdk11b, Cdk12, Cdk13, Cdk14, Cdk15, Cdk16, Cdk17, Cdk18, Cdk19, Cdk20, Cdk2ap1, Cdk2ap2,
Cdk4, Cdk5, Cdk5r1, Cdk5r2, Cdk5rap1, Cdk5rap2, Cdk5rap3, Cdk6, Cdk7, Cdk8, Cdk9, Cdkal1, Cdkl1, Cdkl2, Cdkl3, Cdkl5, Cdkn1b, Cdkn2a, Cdkn2aip, Cdkn2b, Cdkn2c, Cdkn2d, Cdkn3, Cdnf, Cdo1,
Cdon, Cdpf1, Cdr2, Cdr2l, Cds1, Cds2, Cdt1, Cdv3, Cdyl, Cdyl2, Ceacam1, Cebpa, Cebpb, Cebpd, Cebpg, Cebpz, Cebpzos, Cecr2, Cel, Cela3a, Cela3b, Celf1, Celf2, Celf3, Celf5,
Celsr2, Celsr3, Cemip2, Cenatac, Cend1, Cenpa, Cenpb, Cenpc1, Cenpe, Cenpf, Cenph, Cenpi, Cenpk, Cenpl, Cenpm, Cenpn, Cenpo, Cenpp, Cenps, Cenpt, Cenpu, Cenpv, Cenpw, Cenpx, Cep104,
Cep112, Cep120, Cep126, Cep128, Cep131, Cep135, Cep152, Cep162, Cep164, Cep170, Cep19, Cep192, Cep20, Cep250, Cep290, Cep295, Cep295nl, Cep350, Cep41, Cep43, Cep44, Cep55, Cep57, Cep57l1, Cep63,
Cep68, Cep70, Cep72, Cep76, Cep78, Cep83, Cep85, Cep85l, Cep89, Cep95, Cep97, Cept1, Cer1, Cercam, Cerk, Cerkl, Cers1, Cers2, Cers5, Cers6, Cert1, Ces1b, Ces1c, Ces1d, Ces1e,
Ces1g, Ces2a, Ces2c, Ces2e, Ces2h, Ces3a, Cetn2, Cetn3, Cfap100, Cfap119, Cfap126, Cfap144, Cfap157, Cfap184, Cfap20, Cfap206, Cfap20dc, Cfap210, Cfap221, Cfap251, Cfap298, Cfap299, Cfap300, Cfap36, Cfap410,
Cfap44, Cfap45, Cfap46, Cfap47, Cfap52, Cfap53, Cfap54, Cfap57, Cfap58, Cfap61, Cfap73, Cfap74, Cfap77, Cfap91, Cfap97, Cfap97d1, Cfb, Cfc1, Cfdp1, Cfh, Cfhr1, Cfhr2, Cfhr4, Cfi, Cfl1,
Cfl2, Cflar, Cgas, Cggbp1, Cgn, Cgnl1, Cgref1, Cgrrf1, Chac1, Chac2, Chadl, Chaf1a, Chaf1b, Champ1, Chchd1, Chchd10, Chchd2, Chchd2l2, Chchd3, Chchd4, Chchd5, Chchd6, Chchd7, Chd1, Chd1l,
Chd2, Chd3, Chd4, Chd6, Chd7, Chd8, Chd9, Chek1, Chek2, Cherp, Chfr, Chia1, Chic1, Chic2, Chid1, Chil5, Chka, Chkb, Chl1, Chm, Chml, Chmp1a, Chmp2a, Chmp2b, Chmp3,
Chmp4b, Chmp4c, Chmp5, Chmp6, Chmp7, Chn1, Chn2, Chordc1, Chp1, Chp2, Chpf, Chpf2, Chpt1, Chrac1, Chrd, Chrdl2, Chrm2, Chrm3, Chrna10, Chrna2, Chrna4, Chrna5, Chrna7, Chrnb1, Chrnb2,
Chrnb4, Chst10, Chst11, Chst12, Chst13, Chst14, Chst15, Chst8, Chsy1, Chtf18, Chtf8, Chtop, Chuk, Churc1, Ciao1, Ciao2a, Ciao2b, Ciao3, Ciapin1, Ciart, Cib1, Cib2, Cib3, Cib4, Cibar1,
Cic, Cideb, Cilk1, Cimap1b, Cimap1c, Cimap2, Cimip2a, Cimip2c, Cimip3, Cimip4, Cimip5, Cinp, Cip2a, Cipc, Cirbp, Ciroz, Cirsr, Cisd1, Cisd2, Cisd3, Cish, Cit, Cited2, Cited4, Ciz1,
CK137956, Ckap2, Ckap2l, Ckap4, Ckap5, Cklf, Ckm, Ckmt1, Cks1b, Cks2, Clasp1, Clasrp, Clba1, Clca3b, Clcc1, Clcn3, Clcn5, Clcn6, Clcn7, Clcnka, Clcnkb, Cldn1, Cldn10, Cldn11, Cldn12,
Cldn14, Cldn15, Cldn18, Cldn2, Cldn22, Cldn23, Cldn3, Cldn34c1, Cldn4, Cldn8, Cldn9, Cldnd1, Clec12a, Clec14a, Clec16a, Clec1a, Clec1b, Clec2d, Clec2e, Clec3b, Clec4b1, Clec4g, Clhc1, Clic3, Clic4,
Clint1, Clip1, Clip2, Clip3, Clk1, Clk2, Clk3, Clk4, Clmn, Cln3, Cln5, Cln8, Clns1a, Clock, Clp1, Clpb, Clpp, Clptm1, Clptm1l, Clpx, Clrn1, Clrn3, Clspn, Clstn2, Clstn3,
Clta, Cltb, Cltc, Cltrn, Clu, Cluh, Clvs1, Clvs2, Clxn, Cmah, Cmas, Cmbl, Cmc1, Cmc2, Cmc4, Cmip, Cmklr1, Cmklr2, Cmpk1, Cmpk2, Cmss1, Cmtm1, Cmtm4, Cmtm6, Cmtr1,
Cmtr2, Cmya5, Cnbd2, Cnbp, Cndp1, Cnep1r1, Cnga3, Cngb3, Cnih1, Cnih2, Cnih4, Cnksr1, Cnksr2, Cnksr3, Cnn3, Cnnm1, Cnnm2, Cnnm3, Cnnm4, Cnot1, Cnot10, Cnot11, Cnot12, Cnot2, Cnot3,
Cnot4, Cnot6, Cnot6l, Cnot7, Cnot8, Cnot9, Cnp, Cnppd1, Cnpy2, Cnpy3, Cnpy4, Cnr1, Cnrip1, Cnst, Cntd1, Cntf, Cntln, Cntn1, Cntn4, Cntn5, Cntnap1, Cntnap5a, Cntrl, Cntrob, Coa3,
Coa4, Coa5, Coa6, Coa7, Coa8, Coasy, Cobll1, Cog1, Cog2, Cog3, Cog4, Cog5, Cog6, Cog7, Cog8, Coil, Col11a1, Col12a1, Col13a1, Col14a1, Col15a1, Col16a1, Col18a1, Col1a1, Col1a2,
Col22a1, Col23a1, Col24a1, Col25a1, Col26a1, Col27a1, Col3a1, Col4a2, Col4a3, Col4a4, Col4a5, Col5a3, Col6a1, Col6a2, Col6a3, Col7a1, Col8a1, Col8a2, Colec11, Colgalt1, Colgalt2, Colq, Commd1, Commd10, Commd1b,
Commd2, Commd3, Commd4, Commd5, Commd6, Commd7, Commd8, Commd9, Comtd1, Cop1, Copa, Copb1, Copb2, Cope, Copg1, Copg2, Coprs, Cops2, Cops3, Cops4, Cops5, Cops6, Cops7a, Cops7b, Cops8,
Cops9, Copz1, Copz2, Coq10b, Coq2, Coq3, Coq4, Coq5, Coq6, Coq7, Coq8a, Coq8b, Coq9, Corin, Coro1a, Coro1b, Coro1c, Coro2a, Coro2b, Coro6, Coro7, Cotl1, Cox10, Cox11, Cox14,
Cox15, Cox16, Cox17, Cox18, Cox19, Cox20, Cox4i1, Cox4i2, Cox5a, Cox5b, Cox5b-ps, Cox6a1, Cox6b1, Cox6b2, Cox6c, Cox7a1, Cox7a2, Cox7a2l, Cox7b, Cox7c, Cox8a, Coxfa4, Coxfa4l3, Cp, Cpa1,
Cpa2, Cpa5, Cpap, Cpb1, Cpb2, Cpd, Cpeb1, Cpeb2, Cpeb3, Cpeb4, Cped1, Cplane1, Cplane2, Cpm, Cpn1, Cpne1, Cpne2, Cpne3, Cpne4, Cpne5, Cpne6, Cpne7, Cpne8, Cpne9, Cpox,
Cpped1, Cpq, Cps1, Cpsf1, Cpsf2, Cpsf3, Cpsf4, Cpsf4l, Cpsf6, Cpsf7, Cpt1a, Cpt1c, Cpt2, Cptp, Cpz, Cr1l, Crabp1, Cracdl, Cracr2a, Cracr2b, Cradd, Cramp1, Crat, Crb1, Crb3,
Crbn, Crcp, Creb1, Creb3, Creb3l1, Creb3l2, Creb3l3, Creb3l4, Creb5, Crebl2, Crebrf, Crebzf, Creg1, Creld1, Creld2, Crem, Crim1, Crip1, Crip2, Cript, Cripto, Crispld2, Crk, Crkl, Crlf2,
Crlf3, Crls1, Crmp1, Crnkl1, Crocc, Crot, Crp, Crtap, Crtc1, Crtc2, Crtc3, Cry1, Cry2, Cryba1, Cryba4, Crybb3, Crybg1, Crybg2, Crybg3, Crygf, Crygn, Cryl1, Cryz, Cryzl1, Cryzl2,
Cs, Csde1, Cse1l, Csf1, Csf3r, Csgalnact1, Csgalnact2, Csk, Csmd3, Csnk1a1, Csnk1d, Csnk1e, Csnk1g1, Csnk1g2, Csnk1g3, Csnk2a1, Cspg4, Cspg4b, Cspg5, Cspp1, Csrnp2, Csrnp3, Csrp1, Csrp2, Csrp3,
Cst3, Cstad, Cstb, Cstdc2, Cstf1, Cstf2, Cstf2t, Cstf3, Ctbp1, Ctbp2, Ctbs, Ctc1, Ctcf, Ctdp1, Ctdsp1, Ctdsp2, Ctdspl, Ctdspl2, Ctf1, Ctf2, Cth, Ctif, Ctnna1, Ctnna3, Ctnnal1,
Ctnnb1, Ctnnbl1, Ctnnd1, Ctps1, Ctr9, Ctrc, Ctsa, Ctsb, Ctsc, Ctsd, Ctse, Ctsf, Ctsh, Ctsj, Ctsk, Ctsl, Ctso, Ctsz, Cttn, Cttnbp2, Cttnbp2nl, Ctu1, Ctu2, Ctxn1, Ctxn2,
Cuedc1, Cuedc2, Cul1, Cul2, Cul3, Cul4a, Cul4b, Cul5, Cul7, Cul9, Cuta, Cutal, Cutc, Cux1, Cux2, Cuzd1, Cwc15, Cwc22, Cwc25, Cwc27, Cwf19l1, Cwf19l2, Cx3cl1, Cxadr, Cxcl1,
Cxcl10, Cxcl12, Cxcl17, Cxcr4, Cxxc1, Cxxc4, Cxxc5, Cyb561, Cyb561a3, Cyb561d1, Cyb561d2, Cyb5a, Cyb5b, Cyb5d1, Cyb5d2, Cyb5r1, Cyb5r3, Cyb5r4, Cyb5rl, Cybc1, Cyc1, Cycs, Cyfip1, Cyfip2, Cygb,
Cyhr1, Cyld, Cyp11a1, Cyp17a1, Cyp1b1, Cyp20a1, Cyp26a1, Cyp26c1, Cyp27a1, Cyp27b1, Cyp2a12, Cyp2a22, Cyp2b10, Cyp2c29, Cyp2c37, Cyp2c38, Cyp2c39, Cyp2c50, Cyp2c54, Cyp2c67, Cyp2c68, Cyp2c70, Cyp2d10, Cyp2d22, Cyp2d26,
Cyp2d34, Cyp2d40, Cyp2d9, Cyp2e1, Cyp2f2, Cyp2j5, Cyp2j9, Cyp2r1, Cyp2s1, Cyp2u1, Cyp39a1, Cyp3a11, Cyp3a13, Cyp3a25, Cyp3a44, Cyp3a57, Cyp3a59, Cyp46a1, Cyp4a31, Cyp4a32, Cyp4f13, Cyp4f14, Cyp4f17, Cyp4f18, Cyp4f39,
Cyp4v3, Cyp51, Cyp7a1, Cyp7b1, Cyp8b1, Cypt15-ps, Cyren, Cyrib, Cys1, Cysrt1, Cyth1, Cyth2, Cyth3, Cyth4, Cytip, Cytl1, Czib, D130043K22Rik, D16Ertd472e, D17H6S53E, D2hgdh, D3Ertd751e, D430019H16Rik, D430041D05Rik, D5Ertd579e,
D630036H23Rik, D630039A03Rik, D630045J12Rik, D6Ertd527e, D7Ertd443e, D830039M14Rik, D8Ertd738e, D930020B18Rik, D930048N14Rik, Daam1, Daam2, Dab1, Dab2, Dab2ip, Dach1, Dact1, Dact2, Dact3, Dad1, Dag1, Dagla, Daglb, Dalrd3, Dap, Dap3,
Dapk1, Dapk2, Dapk3, Dapp1, Dars1, Dars2, Dazap1, Dazap2, Dazl, Dbf4, Dbi, Dbil5, Dbn1, Dbndd2, Dbnl, Dbp, Dbpht2, Dbr1, Dbt, Dcaf1, Dcaf10, Dcaf11, Dcaf12, Dcaf13, Dcaf15,
Dcaf17, Dcaf4, Dcaf5, Dcaf6, Dcaf7, Dcaf8, Dcakd, Dcbld1, Dcbld2, Dcdc2a, Dchs2, Dck, Dclk1, Dclk2, Dclre1a, Dcn, Dcp1a, Dcp1b, Dcp2, Dcph1, Dcps, Dcst1, Dctd, Dctn1, Dctn2,
Dctn3, Dctn4, Dctn5, Dctn6, Dctpp1, Dcun1d1, Dcun1d2, Dcun1d3, Dcun1d4, Dcun1d5, Dcx, Dcxr, Dda1, Ddah1, Ddah2, Ddb1, Ddb2, Ddc, Ddhd1, Ddhd2, Ddi2, Ddias, Ddit3, Ddit4, Ddit4l,
Ddn, Ddost, Ddr1, Ddr2, Ddrgk1, Ddt, Ddx1, Ddx10, Ddx11, Ddx17, Ddx18, Ddx19a, Ddx19b, Ddx20, Ddx21, Ddx23, Ddx24, Ddx25, Ddx27, Ddx31, Ddx39a, Ddx3x, Ddx3y, Ddx41, Ddx42,
Ddx46, Ddx47, Ddx49, Ddx50, Ddx51, Ddx52, Ddx54, Ddx55, Ddx56, Ddx59, Ddx6, Ddx60, Deaf1, Decr1, Decr2, Dedd, Dedd2, Def8, Defb1, Defb22, Defb28, Defb29, Defb47, Degs1, Degs2,
Dek, Dele1, Dennd10, Dennd11, Dennd1a, Dennd1b, Dennd2a, Dennd2b, Dennd2c, Dennd2d, Dennd3, Dennd4a, Dennd4b, Dennd4c, Dennd5a, Dennd6a, Dennd6b, Denr, Depdc1a, Depdc1b, Depdc5, Depdc7, Depp1, Deptor, Dera,
Derl1, Derl3, Derpc, Des, Desi1, Desi2, Det1, Dexi, Dffa, Dffb, Dgat1, Dgat2, Dgka, Dgkb, Dgkd, Dgke, Dgki, Dgkk, Dgkq, Dgkz, Dglucy, Dguok, Dhcr24, Dhcr7, Dhdds,
Dhdh, Dhfr, Dhh, Dhodh, Dhps, Dhrs1, Dhrs11, Dhrs13, Dhrs3, Dhrs4, Dhrs7, Dhtkd1, Dhx15, Dhx16, Dhx29, Dhx30, Dhx32, Dhx33, Dhx34, Dhx35, Dhx36, Dhx37, Dhx38, Dhx40, Dhx58,
Dhx8, Dhx9, Diablo, Diaph1, Diaph3, Dicer1, Dido1, Dimt1, Dio1, Dio3, Dip2a, Dip2b, Dip2c, Dipk1a, Dipk1b, Dipk2a, Dis3, Dis3l2, Disp1, Disp2, Dixdc1, Dkc1, Dkk2, Dkk3, Dkkl1,
Dlat, Dlc1, Dld, Dlec1, Dlg1, Dlg2, Dlg3, Dlg5, Dlgap1, Dlgap2, Dlgap4, Dlgap5, Dlk2, Dll1, Dll3, Dlst, Dlx1, Dlx3, Dlx6, Dmac1, Dmac2, Dmac2l, Dmap1, Dmgdh, Dmpk,
Dmrta1, Dmtf1, Dmtn, Dmwd, Dmxl1, Dmxl2, Dna2, Dnaaf1, Dnaaf10, Dnaaf11, Dnaaf19, Dnaaf2, Dnaaf3, Dnaaf4, Dnaaf5, Dnah1, Dnah10, Dnah11, Dnah17, Dnah2, Dnah3, Dnah5, Dnah6, Dnah7a, Dnah7b,
Dnah9, Dnai1, Dnai2, Dnai3, Dnai4, Dnai7, Dnaja1, Dnaja2, Dnaja3, Dnajb1, Dnajb11, Dnajb12, Dnajb14, Dnajb2, Dnajb3, Dnajb4, Dnajb6, Dnajb9, Dnajc1, Dnajc11, Dnajc12, Dnajc13, Dnajc14, Dnajc15, Dnajc16,
Dnajc17, Dnajc18, Dnajc19, Dnajc2, Dnajc21, Dnajc22, Dnajc24, Dnajc25, Dnajc27, Dnajc28, Dnajc3, Dnajc30, Dnajc4, Dnajc5, Dnajc6, Dnajc7, Dnajc8, Dnajc9, Dnal1, Dnal4, Dnali1, Dnase1l1, Dnase1l2, Dnase1l3, Dnase2a,
Dnase2b, Dner, Dnhd1, Dnlz, Dnm1, Dnm1l, Dnm2, Dnm3, Dnmt1, Dnmt3a, Dnpep, Dnph1, Dntt, Dnttip1, Dnttip2, Dock1, Dock10, Dock11, Dock4, Dock5, Dock7, Dock9, Dohh, Dok2, Dok4,
Dok6, Dok7, Dolk, Dolpp1, Donson, Dop1a, Dop1b, Dot1l, Dpagt1, Dpcd, Dpep1, Dpep2, Dpf1, Dpf2, Dpf3, Dph1, Dph2, Dph3, Dph5, Dph6, Dph7, Dpm1, Dpm2, Dpm3, Dpp3,
Dpp4, Dpp6, Dpp7, Dpp8, Dpp9, Dppa3, Dpy19l1, Dpy19l3, Dpy19l4, Dpy30, Dpysl2, Dpysl3, Dpysl5, Dqx1, Dr1, Dram1, Dram2, Drap1, Drc1, Drc10, Drc11, Drc2, Drc3, Drc7, Drc8,
Drg1, Drg2, Drosha, Dsc2, Dscc1, Dsel, Dsg2, Dsn1, Dsp, Dst, Dstn, Dstyk, Dtd1, Dtd2, Dtl, Dtna, Dtnb, Dtnbp1, Dtwd1, Dtwd2, Dtx1, Dtx2, Dtx3l, Dtx4, Dtymk,
Duox2, Duoxa1, Duoxa2, Dus1l, Dus2, Dus3l, Dus4l, Dusp1, Dusp10, Dusp11, Dusp12, Dusp13, Dusp14, Dusp15, Dusp16, Dusp18, Dusp19, Dusp2, Dusp23, Dusp26, Dusp3, Dusp4, Dusp5, Dusp6, Dusp7,
Dusp8, Dusp9, Dut, Dux, Duxbl1, Dvl1, Dvl3, Dxo, Dym, Dynap, Dync1h1, Dync1i1, Dync1i2, Dync1li1, Dync1li2, Dync2h1, Dync2i1, Dync2li1, Dynll1, Dynll2, Dynlrb1, Dynlrb2, Dynlt1, Dynlt2b, Dynlt3

Transcription factor: Foxa2 (forkhead box A2)
